Coffin-Siris syndrome 1
Mus musculus, Alliance of Genome Resources disease annotations

A Coffin-Siris syndrome that has material basis in an autosomal dominant mutation of the ARID1B gene on chromosome 6q25.3.

Identifier: DOID:0070042
Synonyms: ARID1B-related bafopathy; ARID1B-related condition; ARID1B-related disorder; autosomal dominant mental retardation 12; CSS1; HHID
Parent terms: is a Coffin-Siris syndrome
Evidence codes: IEA electronic annotation; TAS traceable author statement

Associated genes (2):
- Arid1a (AT-rich interaction domain 1A): implicated via orthology, IEA based on osa (Dme)
- Arid1b (AT-rich interaction domain 1B): implicated, TAS (Arid1b<em1Hzhu>) PMID:28695822 | implicated via orthology, IEA based on ARID1B (Hsa), osa (Dme)
